# adenyl-nucleotide exchange factor activity

Organism: Mus musculus
Source: Gene Ontology annotations
Aspect: molecular function
Evidence codes: IBA biological aspect of ancestor; IDA direct assay; IEA electronic annotation; ISO sequence orthology; ISS sequence or structural similarity

Binds to and stimulates the hydrolysis and exchange of adenyl nucleotides by other proteins.

Genes annotated directly (8):
- Grpel1 (GrpE-like 1, mitochondrial): enables, IEA; ISS; IBA; ISO
- Hsph1 (heat shock 105kDa/110kDa protein 1): enables, ISS; IBA; IEA; ISO
- Bag2 (BCL2-associated athanogene 2): enables, IEA; ISS; IBA; ISO
- Sil1 (SIL1 nucleotide exchange factor): enables, IBA; IEA; ISO
- Pfn1 (profilin 1): enables, IEA; ISO
- Bag1 (BCL2-associated athanogene 1): enables, ISS; IBA; ISO
- Bag3 (BCL2-associated athanogene 3): enables, ISS; IBA; IEA; ISO; 1 more
- Grpel2 (GrpE-like 2, mitochondrial): enables, IDA PMID:9694873; IEA; ISS; IBA; 1 more

Genes annotated directly: enables, IBA (6):
- Hspa4 (heat shock protein family A (Hsp70) member 4)
- Hspbp1 (HSPA (heat shock 70kDa) binding protein, cytoplasmic cochaperone 1)
- Bag4 (BCL2-associated athanogene 4)
- Hyou1 (hypoxia up-regulated 1)
- Bag5 (BCL2-associated athanogene 5)
- Hspa4l (heat shock protein 4 like)

Identifier: GO:0000774
Parent terms: is a ATPase regulator activity
